Organism: Homo sapiens
Source: Enrichr library Rare Diseases AutoRIF ARCHS4 Predictions
Set type: genes associated with a disease
Resource: https://amp.pharm.mssm.edu/geneshot/

Genes (200):
ARHGEF11, ISY1-RAB43, RRBP1, FCGBP, MGAT1, JUP, CAST, LASP1, NAGLU, NFE2L1, MAPK13, CTNND1, MOGS, TRAF7, GAA, MBD2, SZRD1, GNB2, AGPAT2, SEC61A1, TBC1D2B, MYO1D, ANXA11, TJP2, LGALS4,
KIAA2013, CTSZ, MGAT4B, ABCC1, FCGRT, CNOT12, FBRS, TRIP10, TNFRSF1A, LRP10, CERS2, TMBIM1, ADIPOR2, POF1B, DNM2, ST14, CDKN2B, CTDSP1, GRN, CAPNS1, APH1A, B3GNT3, CYFIP1, MVP, TMEM54,
FABP1, PERP, CORO1B, AKT1, KHNYN, MYH9, SMG5, PPP6R1, ESRRA, MYO1E, UNC93B1, ACADVL, SLC38A10, ARHGEF16, RER1, MAN2B1, MYH14, CANT1, RAB5C, CD81, P4HB, MAPKAPK2, NBL1, RPS6KA4, NIBAN2,
ELMO3, TMEM214, MLEC, MYO9B, TSPAN8, SDCBP2, CTNNA1, GRINA, ACTN4, TMEM63B, WDR1, SNX33, GIPC1, TRIM25, PNPLA6, UPF1, ZDHHC5, EIF4G1, SURF4, RXRA, SPSB1, OGFR, TOM1, TNFRSF14, SERINC2,
CTSA, INF2, LIMA1, PDLIM1, GNA11, ADAM15, CES2, KDM5C, SELENOP, SEPTIN9, SLC4A2, SDF4, EPS8L2, LAMP1, SACK1G, SNX9, FXYD3, MALL, MISP, NFE2L2, TPCN1, CD9, CLUH, CAPN1, AKT1S1,
NDST1, ANAPC2, NUCB1, MYO5B, MINK1, SBNO2, CHPF2, STAT6, MYO1C, PKP3, SQOR, AP1B1, IL13RA1, RAB35, DLST, CCDC71, TNIP1, LMNA, RHOC, SUPT6H, GAK, FAM120A, ERF, SLC39A7, CTSD,
TICAM1, SDC1, MST1R, LGALS3BP, FURIN, RETSAT, PRKCD, CLDN23, RNPEP, FLII, WDR81, PHRF1, LSR, GANAB, ARHGEF5, CLCN7, EPHX1, LAD1, PPARD, VDR, PACSIN2, PLXNB2, SLC9A1, LRP5, STK24,
ANPEP, IRF6, F11R, SPINT1, EHD4, ANO6, TMEM127, FUT3, TMEM259, KLF5, ITPKC, LRRC59, SQSTM1, NOP9, TAOK2, PLCB3, CLTB, SCAF1, PXDC1, CHMP4B, TGOLN2, BCL3, HDLBP, CLPTM1, ABCD1

Gene set: Warthin's tumor
